Factor: EBF3 (EBF transcription factor 3) (part 3 of 4)
Species: Homo sapiens
Database: GTRD 20.06
Method: at least one ChIP-seq meta-cluster of the factor in the promoter, -1000 to +100 bp from the transcription start site

Bound genes, continued:
RPS20, LOC101927845, STRN3, C1GALT1, RTBDN, KCNAB2, C1QTNF1, ORMDL1, HMGB2, AC096920.1, ZC3H3, ENSG00000228293, ENSG00000178636, RPH3AL, LRRC37A5P, UBL5, PGAP1, SSR4, COX20, ATP9B, FAM156A, TOE1, AC113398.2, RPL17, ALDH3B2,
ENSG00000260328, IFT46, MTMR14, PIAS4, LINC01102, CNBD2, MAB21L3, MALRD1-AS1, MT2A, ARID1A, SSR2, CACNB2, RUNDC3A, AC010205.1, LINC01852, CSKMT, DCAF7, TTC12, ADGRG1, ZNF652-AS1, CCDC141, MGP, DDX11L5, ENSG00000248925, TMEM222,
THAP9-AS1, NMT2, RACK1, TCTN1, ENSG00000257135, MYADM, ENSG00000279842, AGAP2, LOC100505774, RPL23AP21, DISP1, ENSG00000235994, DIPK1B, PATL2, LRRC27, GPR137C, TTYH3, HSF1, ENSG00000214900, USP16, ENSG00000245281, PNISR, MRPS31P5, TMEM120B, B3GNT2,
SLC2A6, SRCAP-AS1, ZNF226, OPRK1, VAV3, ENSG00000227487, LINC01762, AC023906.3, TOGARAM2, C9orf50, CDKN1C, LOC105370532, LONP2, MAPK7, OGG1, CRMP1, MMACHC, NT5C3A, ENSG00000279140, GLRA1, POU2F1, MTHFR, PPP1R26, HDAC2, PAN3,
TCF12, TLN2-AS2, LINC01686, HDAC1, AC111152.2, MYBPC2, SSUH2, TLL2, SOS1, LOC101927993, WDR20, BMP1, LIX1, TASOR2, SNX30-DT, SCLY, ACP1, POLK, WDR31, DDIT4L-AS1, CEP250, GRIK5, LINC01778, CDKN2C, CEP295,
TUT7, MON1A, ZNF7, RNF32-DT, HPS1, EMP2, AC010271.2, CSRNP2, SLC35D1, PDE6D, POLE2, KANSL1L, PAG1, GPLD1, RBM26, RBAK-RBAKDN, TRMU, C18orf32, AC243547.2, JAK2, AGBL5-AS1, ASAH1, ENSG00000235298, MPHOSPH10, PMS2CL,
IFT140, ENSG00000236617, RBM4, SPNS2, TRBC2, ZKSCAN4, LRRC59, DOCK7, DAPK2, AL161937.1, PMS2P4, NDUFS7, NUP107, ENSG00000004866, NAA80, ZNF384, ENSG00000159239, LINC00620, TMED5, CLEC2L, SRP68, H2BC21, PHF23, ARMC7, DPF3,
CSRNP3, TAS2R20, AP000317.1, ENSG00000232696, TEFM, LMBR1L, DNAH8, VAMP4, ATP5PB, NELFCD, AC079305.3, MYCNUT, ZNF845, EIF4G1, CNGA3, RPS5, SNORA16A, ENSG00000145391, MRGPRG-AS1, TMEM237, CAMTA2, CRACR2A, GXYLT1, ZKSCAN2, SYS1-DBNDD2,
ZNF689, ANKRD36B, AP2M1, SLC22A4, AC013726.1, EYA3, BCAN-AS2, NXNL2, TP53BP2, IFI27L2, FCF1P3, GON4L, CDIPT, DAAM1, FHOD1, CDH11, COPS2, CEBPB-AS1, MTMR7, AL133551.1, MT-TN, BPNT2, PLS1, ZNF790, SHLD2P1,
INPP4A, ARHGAP26, LAMA3, CFDP1, PCYT1A, ENSG00000268564, SCRIB, GATAD2B, PDIA6, HDHD5, ENSG00000241622, TMEM41A, ENSG00000248101, AC021188.1, ENSG00000251675, SACM1L, USP30, LAMTOR5, FAM117A, LNC-LBCS, RPS11, ENSG00000203497, SLC39A10, MIR3199-2, ZNF8,
FBXO9, MIR4681, TMEM51, SNAPC5, CCDC159, ENSG00000250592, ENSG00000249967, CENPE, PPFIBP2, AC012513.1, VPS11, PDXP, LINC02352, USP12, OLFM1, CELF1, ACTG1P25, ISY1, ENSG00000233858, ENSG00000273184, ANKRD53, ADGRA3P1, ENSG00000181222, QPCT, MFAP2,
ENGASE, RPS25, PCSK6, INPP1, VPS50, CCDC92, HNRNPH1, ATP6V1B1, CAPN14, HMBOX1, RBPJ, PPP2R1B, EBF4, DNM1L, PPP1CA, STAG3L5P, USP42, RPL22, CPS1, GLI2, ZNF32, PAPSS1, AC015912.3, DCAF11, NAA16,
ZNF367, TTC27, ENSG00000228323, COPS4, GMEB1, RPS27A, AC125603.3, COX5A, CANX, ELP1, TNFAIP6, CDCA3, VIPR1, SCN8A, POLN, SPC25, FBLIM1, SMPD3, STAG3, PRH1, VMP1, GPC6, ENSG00000230185, DMD, AL031710.2,
ZNF3, AFG2B, RAPGEF3, MANBAL, AC004148.1, U2AF2, EPCAM, METTL6, PSMG4, CCDC80, FTL, GIN1, CDK19, ATOX1, EID1, KCNG4, Z95114.4, LRRC17, SYNGR4, ORMDL2, CST3, NUDT7, RRP15, GBA1LP, ANKMY2,
SEMA6A, SMARCAL1, PRR14, UGGT1, PPM1A, PSD, SOX6, DNASE2, ENSG00000267179, RBP1, PRMT9, LRRC8A, MLF1, MIR3681HG, SSR3, LINC01973, MATN2, BEND3, AL355075.4, HIVEP1, RASGRP1, WDR5, ENSG00000241098, FBXO28, ENSG00000262583,
DDR2, CEP152, AC079943.1, GLUD1P2, NR2F6, AC073314.1, GALK2, CLN3, WDR46, CHST3, SHISA4, USP27X-DT, MTG1, NAMPT, PAFAH2, GNAI3, HDAC9, COG1, RPS3, RRM1, SNW1, RERE, TRAPPC2B, TSPAN12, ENSG00000257847,
C1QTNF6, TMEM204, LOC101929104, ARMC1, ENSG00000281657, EEFSEC, MIR1470, HECTD4, DDC-AS1, DBF4, AC107373.2, TRIM38, TNFAIP8, PRPF18, ENSG00000260498, RGS7, KRT42P, HERPUD2-AS1, C5orf24, GRSF1, DNAJB1, PIM1, MUS81, ENSG00000254192, CAMK1G,
SLC39A4, SULT6B1, KAT7, SIRAL1, TMEM161A, HNRNPH2, TRAF3IP2-AS1, ENSG00000203441, PKHD1L1, BRCA2, ANKRD16, ENSG00000267120, EFNB3, ENSG00000227586, RPL7A, MIR5696, MIR548F3, FAM66C, MIR181A2HG, NDUFAF3, AC245014.3, ENSG00000220831, SRRT, BIN3, PRR11,
MED15, PSTK, AL451085.1, KDELR2, AC011773.1, RN7SL531P, ZMIZ1, DGKD, LNPEP, AC002310.4, ZNF518A, GAA, KRT19P2, HMGCR, FBXO31, RPS14, ENSG00000237053, PIEZO1, RNU6-89P, SULT2B1, LINC02614, DUSP16, IFNLR1, ZFP64, GBGT1,
ALKBH8, MGLL, GOLT1A, TIPARP, ENSG00000262633, GPNMB, ENSG00000273154, NDUFC2, EPS8L2, SOCS5P5, ZNF764, FRMD4B, ENSG00000233825, ENSG00000254680, RHOC, RTL8A, HIST1H3B, LYPD6B, SYN2, KIF9, ENSG00000269533, EIF5, RHBDF1, TNFRSF10C, AC090983.1,
TOB1-AS1, TRMT10A, WDR90, ZNF76, LIMS1-AS1, TENT5C, LINC02980, ZNF184, MIR4458HG, PRPF38B, AMD1, POLR3E, ZNF547, ASPHD1, LOC105378482, NFE2L1-DT, MTHFD1, RGS3, ST7-AS2, PCCB, PCBP3, MT-TM, FBXW9, HAPSTR1, BTBD8,
CCDC78, PVRIG, AOAH-IT1, PPP1R18, MSANTD4, AL645941.1, ADAMTS17, ZNF155, NQO2, ANKRD46, ACLY, AL096828.3, TXNDC11, SARS2, SPCS2, NPLOC4, LINC02709, THAP11, PARP10, SOSTDC1, ENSG00000255507, RPL23AP71, CUL4B, LY6S-AS1, CHUK,
RALGDS, SDAD1, HOMER2, ANXA11, RNU4-15P, GINS1, FEM1B, CHMP4B, MED21, DVL2, RNU4-71P, CRLS1, EYA1, ODC1, GRM3, AC073283.2, SYF2, ENSG00000272562, RBM14, RPS2P57, IFT25, GAREM2, VWC2L-IT1, B3GALT4, ENSG00000254336,
ACBD5, RNF213-AS1, GABRG3, MBOAT1, EID2, DCTN1, PLCG1, SF3A1, C1QTNF1-AS1, RHOF, ERV3-1, SMAD5, ZNF608, NEMP2, AGAP3, DUSP12, MPHOSPH9, RAB11A, SCFD1, RN7SL698P, LIX1L-AS1, TMEM267, CDK5RAP2, MTARC1, SMCR8,
BRD2, METAP1, PANK1, PPP1R12A, ISLR2, LOXL3, CPEB1, CARD8, GTF3C5, ARHGAP11A, KNCN, SLC43A1, ENSG00000265690, AC024084.1, COPS8, CCDC28B, ENSG00000283156, MAGED2, ZNF34, CAPN1-AS1, CDIPTOSP, COPS5, C11orf21, ENSG00000282381, SKOR1-AS1,
ALS2CL, CRPPA, GHSR, ABCB10, PSD4, ENSG00000258793, RN7SL371P, PRKAR2A-AS1, DRC2, ISL1, LOC105374235, TXNRD2, KHDC4, RPL12, NAA30, ENSG00000259413, PDCD7, CALM3, FBXL9P, THAP6, NDUFS3, INO80C, SEMA4F, C2CD2L, ACOT13,
LOC124904769, AC027514.1, MTSS1, ZNF653, CBFA2T2, RNU6-1276P, TBL3, SFI1, POLR2J3-UPK3BL2, EIF3H, PSMC5, ZFHX4-AS1, UBE2C, CHP1, ENSG00000245910, LPCAT4, FDXR, SP4, PTPRE, MAST1, FAM124B, FAXDC2, ENSG00000258653, MIR4453HG, RSL24D1,
AP2S1, EEF1D, MTR, PRPF40B, BIVM, AC011815.1, RPL36AP14, ZNF649-AS1, CASKIN2, IGF2BP3, ELN-AS1, CNOT6L, APLP1, TNK2, STK33, AF129075.2, EP300, CD24, AC145285.6, ATP13A4, RGSL1, BHLHA15, ENSG00000237436, UFC1, ANKRD17,
LRCH4, S1PR2, ENSG00000279905, ADGRA3, KLHL17, RAG1, RPP14, AC004241.4, TBX6, SUGT1, AL354984.2, RNF150, C2, TFIP11, AL353708.3, EPHA2, MRPL24, AF111167.1, GAB1, RPL29, FYCO1, TNPO2, LOC107984851, AC007029.1, KMT2C,
DTD2, KCNH7, SERTAD2, NRXN2, DDA1, COLEC11, DIPK1A, DNAH1, ENSG00000227842, MRPL39, ZNF20, ENSG00000233672, C11orf71, CARD9, GRM7, RARS2, SBDSP1, ZNF512B, ATG7, LINC03051, WDR13, TMEM131, WWTR1, APBB1, UBR3,
LINC01635, FAM168A, COL4A2, CRYZL1, KATNIP, MTX1, HMGB3, B3GALNT1, AC011731.1, PLEKHA6, SLC60A1, AP000233.1, DAP3, SPG21, AP005131.2, SEMA6D, PHKA2, SPTB, NMU, HOXC13, FRS3, DUSP10, VPS41, AGO3, MIR6504,
ENSG00000196826, BBX, CPE, CNIH1, NKIRAS2, LIPH, RADIL, GUCY1B1, RPS17, MARCHF10-AS1, AP001178.1, ENSG00000236021, DNAJC24, MIR6124, NUTF2, SWT1, ABHD3, ARHGEF4, WDR36, PTCD1, ENSG00000279036, CROCCP2, AC013762.1, LOC101928893, NXPH1,
SNHG33, ENSG00000257489, SPRY2, TOP3B, GPR137, PSMF1, RTN3, FAT3, STK17A, MYL6B-AS1, RRM2, PISD, LOC124900235, BLOC1S1, ENSG00000224786, ZACN, NBN, HMGN1, H2BC11, AUTS2, ENSG00000137843, LINC02815, HCRTR1, PPP1R35, FOXP4-AS1,
TNS3, MTG2, PRNP, LOC100128093, KIAA0586, BBOX1-AS1, ENSG00000259354, MYCBP2, PAFAH1B1, REST, SLC16A11, YRDC, AC051619.4, SUGT1P1, FLJ20712, AKR1C4, GPATCH8, ENSG00000149557, ADCY6, ZFAT, ENSG00000226964, RAB30, NECAB2, RIT1, MPP2,
PTMA, KMT2A, KLHL42, AC012055.1, MRPL40, MOB1A, VDAC1P13, ENSG00000256100, SLC25A24, TUFM, CSDE1, CD59, IRAG1-AS1, TBC1D12, SIRT4, AC007922.1, SP3, WHAMM, NDUFS5, MIR548AK, LYZL4, ARPC5, RAB4B, ETF1, CAMK2D,
TOB1, ENSG00000271855, XRCC5, AC016257.1, TEX53, TMEM273, SAMM50, GPATCH4, TEX2, CIZ1, MDM4, ST3GAL4, AKAP3, AC093010.2, MCM6, NBPF9, SLC14A1, RHBG, SMARCD2, H2AC6, EFHD1, NPW, ZSCAN16-AS1, PMPCB, CARD19,
MASTL, PCDHAC1, ODR4, LINC02511, DDIT4, ACACB, SND1, ENSG00000234789, SLC44A1, PRKRIP1, RAB11B, WDR86-AS1, SNRNP35, CRYM, TMEM63C, LINC01730, ENSG00000204003, HACD3, RBM8A, ZNF566, WIPF2, OGFRL1, IGHD7-27, PDK2, EFCAB7,
GPHRA, MRPS35, RIPOR1, LINC02991, GAL3ST1, B9D1, LGMN, PLEKHA4, KRTAP5-5, SMG6, PNMA1, AACS, DNAJC25-GNG10, PMPCA, ZNF516-AS1, ZC3H6, PRPF6, AL161729.2, ENSG00000271538, ENSG00000255145, MLLT1, IFRD1, IDS, ABCB9, ENSG00000235072,
ENSG00000223716, JOSD2, MRM3, GRM4, HMOX1, ENSG00000226200, ST6GALNAC5, PPP1R3B, ASS1, PDE4B, NUF2, MCL1, TIMELESS, AC010504.1, SLC35E3, IDH3B, NPTN, ENSG00000276784, ZNF271P, MT-ND4, EGF, KIF6, ARHGEF28, DALRD3, TBC1D17,
ENSG00000216331, PARP1, BIRC2, ENSG00000277602, ANK2, GRB10, RNU2-32P, MARCHF7, RFC2, LIN7C, LOC791091, DPYSL4, ACSL3, CXCR4, ENSG00000270409, FASTKD4, NSUN7, CALM1, JAKMIP1-DT, SNORD12C, AP002360.3, DTD1, AL022315.1, ENSG00000246982, ITPKC,
PLCXD3, GAD1, AGER, ENSG00000260729, ENSG00000174840, VILL, ZBTB9, AC145124.1, SINHCAF, RNU1-19P, ENSG00000261029, EIF4A1P7, AP001160.3, SBF2, MRPS16, DNAJA2, KIAA1586, NDUFS2, FRG1JP, TRIM29, APC, EFCAB6, WSCD2, ENSG00000229947, JAG2,
CCT6P1, PCOLCE-AS1, SVIL, TRAPPC14, FP565171.1, MED11, ZNF674, ADAMTS15, STPG1, CEP131, MIR4512, FAM163B, DUSP6, ZBTB1, ENSG00000216560, RPP38, LINC01126, THOC7, CEACAM7, ENSG00000227036, MIR4646, ABCC9, AP2B1, NEIL3, ZNF710,
RETREG2, FGD4, LOC124902280, ABHD14B, NUDT12, ZMAT5, SESN1, TRAJ56, ENSG00000237590, MKLN1-AS, STAM, ENSG00000273472, FRG2GP, PGAP4, ENSG00000236274, PDPK1, AC008269.2, CCDC9B, AL160006.1, NCAM2, ENSG00000168852, TRIM23, FREM1, BRAP, ENSG00000264668,
UBE2WP1, MIR1284, ETS1, TRAV5, SLC1A1, TUBAP11, BCAR3, ENSG00000230570, KATNA1, LOXL2-AS1, DRC8, ZNF628, PLA2G6, PPCDC, RN7SL832P, ENSG00000263293, RN7SL663P, MT-RNR2, UNC13D, CCDC162P, ARMC5, TXNRD1, ENSG00000267475, FHL2, UBAC2-AS1,
AC079313.2, RPL10A, ENSG00000239969, CREB3L2, AL589935.1, OR51E1, ELAVL4, ENSG00000275198, PPP2R2D, TPK1, HADHB, CD44, FAM21EP, RPL21P122, NPDC1, ODAPH, HDDC2, GAS7, MMRN1, POP1, DCTN6, THY1, PRPSAP1, ADRA1A, CUX1,
TMEM179B, AC131235.3, AP003717.1, CSHL1, NLRX1, ENSG00000280351, SH2B2, ENSG00000277142, PTRH1, ZGPAT, ENSG00000257680, NR6A1, ENSG00000235042, MINDY1, NOD1, PLEKHF2, SUGT1P3, AL158211.3, PPIA, LINC01426, NCDN, SNX3, TMEM219, ENSG00000239569, CEP95,
KCNIP2, DOK4, ATL3, XPOTP1, ENSG00000281126, SNRPEP9, PTPRG-AS1, ENSG00000233509, FSTL3, AC000041.2, AC112721.1, AC124067.1, LRRN3, FAM86B1, CUTC, ENSG00000162840, FMO1, NDST3, CYB5R4, ENSG00000230165, SPATA41, EXOC8, LINC02412, OLA1, ADGRL2,
RN7SKP276, LMNB1, PSMB5, FAM13A, TAGLN3, MGAT4C, AC022733.2, BPGM, DESI2, ZNF668, BAZ1A, DDX51, MSL3, ID2, RBMX, BARHL1, SFTPB, MAD2L1BP, NR4A1, GSPT1, RHOBTB3, ATXN3, MAPK8IP3, FNBP4, HERPUD2,
AC090527.3, LINC02525, BAALC, MGA, DIAPH1-AS1, HIVEP3, ENSG00000250257, EPAS1, CMKLR2, TRDMT1, RGP1, GOLPH3, ENSG00000279048, SPATA7, NUP93, ZFHX4, CD101, ZNF680, TM4SF1-AS1, ENSG00000261348, TNPO1, PLEKHG3, SPARCL1, AC017083.1, PSENEN,
TSPOAP1-AS1, ENSG00000282995, KDELR1, CARHSP1-DT, P2RX3, AC114956.1, MCAT, TATDN2, PSMC2, PLEKHM1, RPL17P1, RPS8, NEK7, ENSG00000272677, PFKL, ENSG00000267737, ENSG00000259080, FFAR2, DEFB130A, RPL11, TXNDC16, PRRT3, ROBO3, PUSL1, RPS7,
MAPK4, RUMY2, NUCLEOLIN, LOC105379178, AL049569.1, USPL1, NOPCHAP1, DIMT1, MED29, PSMB10, DOK1, CSTPP1, SLC25A3, NDUFV2, SDHAP4, H3C13, SNX29, SNRPF, CACNA1G-AS1, NAIF1, TMA7, ADAMTS1, TMBIM1, PPP2R5A, HCG18,
ENSG00000178882, AL022313.4, EPM2AIP1, MRPL1, LINC00486, MACF1, NOC4L, AC022167.2, ACTR6, LOC101929698, TTC7A, APP, L3MBTL4, HR, C6orf120, SLC25A32, ZNF276, FAM110A, TSLIG3B, NUP160, GTF2H1, HTR2B, TGM2, OSBPL1A, LGALS3BP,
DEXI, GCLC, RPL30P9, LOC105373888, Z82244.2, TTC36-AS1, EPB41L3, AC145207.2, CBLL1, CXXC5, ZNF521, MIR1245B, RPL27, ARPC5L, ENSG00000236107, PIGQ, ELP6, ZNF706, AC091045.1, SNHG8, TSGA10, ENSG00000251254, YIPF4, VPS52, LRRC8C-DT,
HMGB1, ENSG00000254483, XYLB, ENSG00000196295, LINC01116, RAP2B, MAPK12, MCTS1, RDUR, DDX20, STAT1, POLDIP2, SPOP, NSUN3, MMP11, ECSIT, HELQ, ALDH1A2, COX15, ST6GALNAC2, TCTN3, ACY1, ENSG00000248161, TSTD2, TNPO3,
BABAM2, OSBPL9, H2BC10, FOSL2, CNTN6, AC079340.1, ENSG00000182621, DCUN1D5, ENSG00000260219, PNRC1-DT, LRRC32, HMGN3-AS1, SMARCC2, ENSG00000258311, SLC38A8, ZNF225, ENSG00000262099, NME6, AC010761.2, PPT2, CCNE2, PWWP2A, ADIG, GTF3C6, ERMP1,
IMMT, GLYR1, RNF130, HDAC4, OMA1, TMEM51-AS1, ENSG00000226843, ATXN2, CCDC71L, AC011891.2, ENSG00000274322, RBM12, ENSG00000268107, MFAP4, PSPH, RTN4, ATG10, AGFG1, ENSG00000264174, ZFP3-DT, COL6A4P1, EEF2K, AC127496.4, CRYZL2P, RNF7,
NDUFAF4, DMAC2L, TRIM16L, QTRT1, COQ10B, STX18, UBB, EHD3, PLEKHH3, DRAM1, GTF2A1, YKT6, XKR9, PIGC, C8orf48, ENSG00000224616, ALDH9A1, CNOT1, ZNF395, ZNG1A, LINC02202, SHD, ENSG00000278863, ITPR2, EFNA2,
CDON, ADAMTSL1, ARID4A, MCM7, ENSG00000199218, RPP21, BATF3, ENSG00000267173, RND3, SCAND3, PPP1R12B, FOSB, ENSG00000274500, RUSC1, LONRF1, TSPAN8, ENSG00000188002, FAF1, PDP1, RNU7-1, EEIG2, ENSG00000268643, MARK2, CDR2-DT, ZNF789,
NFKBIA, MIR7854, KLHL13, SAMD9, TBC1D22A, AC005280.1, YIF1A, BIVM-ERCC5, GRB2, DLG3, ABCC5, DDX19A, QPRT, SNHG12, MARCKSL1, PNKP, LLPH, KLHL12, AC015795.1, KIDINS220, SYTL2, MIR1286, MXRA7, SYNPO, TBC1D8,
CYTH3, ZNF219, ENSG00000278934, STX18-AS1, LIG1, IGSF9B, ENSG00000180071, ATP6V1A, ENSG00000272259, AC068057.1, ZNF195, MIR4482, SLC6A3, IDH2, POLA1, SNRPF-DT, ENSG00000238290, CD63, SPATS2L, AP1G2, DZIP3, BCL7B, AGAP1-IT1, SRSF10, RNU4-41P,
IFT81, C10orf88B, PEAR1, SSRP1, NARF-AS2, MED23, ENSG00000271853, ZNF286A, BET1L, H2AC20, ILRUN, KCNC3, ARHGEF12, PPP1R16A, PCBP2, MYCBP, TMBIM7P, CTSS, AASDHPPT, GLB1, LOC100506235, ENSG00000255508, RN7SL738P, CDKN2AIP, ENSG00000267334,
GLUD1, TMEM116, SLC2A4RG, CYGB, SNTB2, TMC6, CLIP4, NPPA, ENSG00000140650, CLVS1, ENSG00000278451, CANT1, CEP170, POLI, IGHV3-66, LOC100288637, LINC00237, AP003559.1, ENSG00000279259, TMEM229A, AC097639.1, BPTF, LOC101927687, NFATC3, CYRIB,
LINC01016, INKA2, PRRT2, TMEM168, RNU4-55P, SRI, ENSG00000249776, PIK3AP1, MAS1, ATP6V1H, CRTC1, ADO, RPL27A, MARS1, IL13, RNY1P5, CENPO, QTGAL, AC025437.4, NUP35, LOC107985532, AC013480.1, ARPP21, C17orf67, IFIT5,
WSB1, ERF, AC011005.4, HACD1, THAP12, CATSPERE, ZNF121, DNAJC9-AS1, TXNL4B, COXFA4, SRSF3, TXNDC5, HCFC2, GBA2, WASF1, MIR181D, ENSG00000215905, ZBED6, AC103591.3, CDK2AP1, MOB4, ZMYND11, H2BC12, GTF2H3, RAB6C-AS1,
CYTH1, ENSG00000255054, CERT1, B4GALT5, CLPX, MIR4670, NELL2, SLC71A3P, ADRM1, MCM3, PHC2, AC233280.1, RNF220, KLHL21, SERINC3, NUMBL, PIP5K1C, ENSG00000230482, PLPP5, PSMC3IP, CD163L1, ZNF675, HTR1A, ENSG00000196605, TRIP11,
SGSM2, ENSG00000176912, YIPF2, RBCK1, ADAM11, TRBV23-1, SNHG21, NTN4, ACSF2, MMADHC-DT, PPP1CB, KDM8, MIR6080, MAPK10, HEXIM2, SLC66A2, GINS3, PIGM, WDR27, TTC21B, AL121761.1, LOC101929460, ZNF205, MRPL12, PNPO,
RANBP9, ADAMTS7P4, MIR194-2HG, ANKDD1B, ZKSCAN1, LOC101927661, FBXL4, RBBP4, MGST3, SEPTIN2, ASCC1, SCIRT, EIF3KP1, DICER1, PPP1R3D, TECPR1, AP1M1, ENSG00000234233, ENSG00000279630, LOC101928053, NCALD, H2BC6, MYO1H, SH3GLB2, SYP,
PNRC1, FST, CEP15, LINC01619, CABP1, DANT2, CCNE1, KIF21A, ENSG00000272086, WDR59, LGALS1, DDX52, LINC01833, AF111169.2, BRCA1, DNAJC16, STK11IP, TRBV12-4, LINC01902, NOL6, MAT2A, RPL12P46, ZNF572, FCF1P10, AL031280.1,
LINC03013, LRIF1, SYT1, XRCC2, PPP2CA, AAR2, RN7SL160P, XXYLT1, ENSG00000225880, PHC1, ENSG00000249378, SNORD45C, ANKRD7, SMIM26, UGP2, BMP2K, AC011369.1, RPL7, ENSG00000273269, ENSG00000214145, H2AZ2-DT, DAD1, NBPF1, IREB2, POM121C,
FRMD4A, PPP3CB, TAB1, DCTN2, RAD51AP2, UBE2E1, POLG-DT, HDX, ENSG00000279422, PRPF31, ABR, CEBPG, SIPA1, E2F2, CFAP68, GALNT18, RNVU1-15, DIP2A, ENSG00000259066, LSS, ACTL6A, ITPRIPL1, COL1A2, ODF2, RIMKLA,
ENSG00000262420, ENSG00000120709, ENSG00000279724, SBK1, ECM2, CDK11B, NUP37, LOC317727, UBE2D4, HIPK1-AS1, LINC02985, CTSA, FBF1, PARVG, PSMC6, ACTR3, ENSG00000267751, TNRC18, BX323046.1, ENSG00000228737, AL392046.1, SNORD45B, KPNA2, SRGAP3, TTC4,
ORC3, TMEM167B, LOC124901122, HEXIM1, MRPL32, SLA, TFR2, PAK6-AS1, AC010761.5, MIR3661, HERC6, ENSG00000237301, UMPS, ENSG00000257570, ZNF140, KIF2A, AC134312.1, COMTD1, AL031674.1, IDH1-AS1, GLT8D2, CTBP2, ENSG00000238018, TBL1X, LOC105371757,
GPC5, GPAM, STX16, INTS6L, ENSG00000255517, ZNF879, ENSG00000231909, AC100830.2, IL19, STAT2, VPS33B-DT, EIF4E1B, ENSG00000229766, ARHGDIG, SNHG16, DRGX, ALOXE3, LINS1, CD320, VTCN1, ZNF655, ENSG00000237892, SEPTIN7, HEXA-AS1, MYH9,
NPHP3-ACAD11, SLC20A2, DUSP13B, LYRM1, AC009061.1, PHF6, HIPK2, PCSK1, NNT, ENSG00000242791, DST, ENSG00000263809, PHIP, ETNK2, CAND1, MNMIP1, KLHL18, SNORA50C, ARFIP1, RDM1P5, ADAMTS9, YOD1, ENSG00000259288, AGR2, MIR7845,
AC011389.2, PIK3C3, CCDC33, AC093904.1, DDX3X, SNX15, TATDN3, SYT4, PRELID3A, INPP4B, ENSG00000249898, CDK11A, SUFU, TMCC1, IDH1, XAB2, MORC2-AS1, AC099524.1, MVB12A, PRPF39-DT, PLEC, LOC124901355, CCDC25, COMMD10, SCARNA13,
KIFAP3, FAM181B, TMEM143, SORCS1, ZC3HAV1L, POGLUT1, GAS1RR, GCAT, ENSG00000280129, OXNAD1, DPP3, CASP6, VPS25, FAM133B, PPTC7, RNF43, SLC30A6-DT, ANAPC13, CFAP276, LINC02762, DGKE, CATSPER2P1, LINC02613, NISCH, RNU6-1233P,
ENSG00000281808, SUCLG2-DT, GAN, ANTXR1, SCARNA2, ENSG00000227854, DNER, SMIM29-AS1, XRCC6, CENPU, DCTN3, NAP1L1, ATPAF1, LOC105371899, ENSG00000253258, AIRIM, ENSG00000257303, MEF2C-AS1, HERC2P2, SLC2A12, TUBB4B, AZGP1P1, TMEM233, TMEM41B, CGREF1,
TSNAX, ENSG00000246263, MXD3, CCDC40, ENSG00000188185, ZNF248, LSM2, YAE1, ENSG00000231251, ZNF605, TYW3, TNRC6B, C19orf81, R3HCC1, NOL3, LOC124904137, ALKBH7, ENSG00000267422, KIAA0319L, PRRT4, ICA1, ELFN1-AS1, PRKG1, ILK, ATXN1L,
FAM222A, RN7SKP253, MIEF1, SYNE2, ENSG00000235586, CHCHD6, DNAJB13, SNORD26, CD63-AS1, ST20-MTHFS, TJP3, LINC00654, NBPF15, ENSG00000216523, TTLL9, CDC42SE2, ENSG00000282897, ZNF701, SMIM36, DTX1, LINC00310, IFT172, CCDC178, RNF157, RPS18,
MIR3126, ZNF878, TIMM13, KCNIP1, NONO, ADD3-AS1, MIR6790, ROBO2, ISG20L2, MAPKAPK2, PDE7B, PDSS2, ABCA17P, FOXN3, MIR4727, SSPOP, HDGFL2, LMNB1-DT, DNAAF10, AC129492.2, JPH2, ZHX1, COA6-AS1, LMO1, AC100793.2,
RPL23AP11, GPR135, DNM1P46, FTO, ENSG00000273432, RAB3IL1, HDIP1, SUGT1P4-STRA6LP, ZFTA, LGI4, ZDHHC12, AC087521.3, STN1, ZMYM3, CPNE4, AL133343.1, YPEL5, UNC45A, LAMB3, LOC730098, LOC646548, AC105094.1, DLD, PANK3, UBE3B,
ERMAP, AC116351.2, ENSG00000259467, CRYBB2P1, SUMO2, MAT2B, SHKBP1, SLC27A3, MAP1A, SERPINI1, GTF2H2C, ZBED8, COA4, LINC00426, MAML1, LINC01960, FXR2, LRRC40, ANKRD60, AC084262.1, PCYOX1, ACOT4, AC099788.1, TMEM259, DRC1,
CABLES2, CSTF3, JPT1, AMACR, MRPL33, PDZRN3, BNIP2, TMEM94, SLC41A3, ACCSL, ENSG00000213904, RPL31, STK24, AC005332.1, PCMT1, CDC42, SPAG16, ORAI3, CFL1P1, SEH1L, INTS3, ZNF700, BX255923.1, MDGA1, EPB41L4B,
PRR4, CCT7, ENOSF1, MIR137HG, ZNF22, ENSG00000225969, GOLGA5, LOC124905067, RB1-DT, LOC105371773, RANBP3, CKAP5, IST1, MATN1, ZNF280C, AL049840.5, LINC00933, ENSG00000267699, RFC3, L3MBTL2, MAPK8IP2, MAJIN, POLR3GL, MAD2L1, SERBP1,
FIBP, NCOA7, ATP1A3, SEC22C, HINT3, METTL2A, NUFIP2, LINC00877, C14orf39, RBAKDN, SLC7A1, ADCY10, CDK10, VPS13A, AC022146.2, H3-3A, NUDT8, MAP2K7, RAI1, ZNF280D, TMEM132A, GUSBP11, WBP4, FGF12-AS2, RBL1,
ENSG00000228933, DHTKD1, SNX17, SLC4A2, AC106028.5, CCT8, NOL10, PNPLA6, NEUROD6, AC110285.6, INO80B, CLPB, RFXAP, UBE3C, ENSG00000254929, BCKDHB, ST3GAL6, DDX6, LINC02356, GRK3, FUT8, ENSG00000281348, ENSG00000225727, SLC6A17-AS1, MYT1,
OFD1, ANGEL2, B3GALT5-AS1, PARD6A, AC087235.2, RNF123, SCARNA3, ARFIP2, MIR191, LRRC32-AS1, LRRC78P, FBXL15, ZSCAN16, ATF7, EPB42, PHACTR2, SKIC3, USP44, DLST, PIPOX, LOXHD1, ENSG00000180172, COL16A1, AC009961.1, KBTBD6-DT,
GZMM, PPP1R26-AS1, SYT7, HNRNPA3P11, ADA, DHRS7, ENSG00000231335, RGS9, FUNDC2, BANP, PPP2R5C, SH2D5, TXN2, CASC3, HSPA4L, ENSG00000262408, INTS6, LOC107986837, HACE1, VPS13B-DT, GFM2, PDGFRB, GNG5, CRAT, EIF2B3,
CCZ1, DYRK4, TCF7, CNNM4, RGS4, PCBP1-AS1, B3GAT1-DT, MYO5C, RBM25, EHD1, KDM3B, TBC1D28, ENSG00000269921, AQP10, ENSG00000279792, VARS2, ENSG00000270859, MTIF2, ATP8B1-AS1, CKB, BLOC1S6, EVI5L, UAP1, TRPV2, HNRNPR,
AP001596.1, ENSG00000249069, AP001970.1, SNHG3, MRGPRF, ENSG00000279698, SDC3, HAS1, ASIC3, HSD17B14, METTL4, CHD2, TRA2A, ALCAM, LNCATV, POLR3B, ATG12, RNF6, ARRDC3, AL031600.3, ZCCHC7, LOC124903031, USP32, ENSG00000259164, KCNJ5-AS1,
LDHA, AC092468.1, ENSG00000272410, TENT4A, STX17, DDI2, PYGO2, ENSG00000227946, RPS15A, ARHGEF2-AS2, THOC5, SYCE1L, AKT2, BET1, PCDH1, AL512625.2, ELP3, AC018653.3, ELAPOR2, SEC14L1, JAG1, AC132872.1, GXYLT2, LRRC8B, ENSG00000256725,
SRRM1, AL354919.2, SNORD55, AP000911.1, PSMB1, ZNF133, STEEP1, DCTN5, GLRX, DENND6A, ATF3, FRMD5, KLF17P2, TMEM201, DYNC1I1, AC008750.5, EGLN2, CEP63, PRPF39, SPIN4, ENSG00000270177, ENSG00000255104, C12orf42, PYGM, NFKBID,
CHTOP, DNAJC30, ENSG00000226644, GLO1, SELPLG, BCKDHA, CNNM2, ANPEP, ZNF318, PKIB, SYT12, NANOS3, HSD17B1-AS1, ENSG00000231294, BCORL1, TBL1XR1, PRKCZ-DT, RNU6-296P, LIAS, DCAF6, LINC02453, MRPL15, ANKRD13C, VPS26BP1, YY1,
CHMP2A, ENSG00000233396, SLC35A3, HBD, RER1, ENSG00000263096, LINC02875, AK2, GSE1-AS1, ENTPD6, ARAP3, DRG2, DCK, AP2A1, RPL6, ETV6, RAB2A, LOC101927344, LOC127814295, ACBD4, ZC3H15, ENSG00000268400, DDX19A-DT, LNX1, C16orf46,
GPR19, KDM6B, JADE1, ZNF747, GLRX3, SAMTOR, HTRA2, HINFP, MIR6068, ENSG00000239899, ENSG00000253330, ING4, AOAH, H1-10, RNU6-922P, TVP23C, ITGA7, ENSG00000265257, BLOC1S5-TXNDC5, GATA4, COQ8B, IRF9, LINC02458, GARNL3, NLK,
NDFIP2, ST6GAL2, ARHGAP27, NCOA3, COPZ1, NXPE3, ENSG00000283023, MRPL57, ENSG00000234397, NCOR2, TRGV9, POGZ, PPM1D, LINC02965, ENSG00000257808, MIR302F, TBCC, ENSG00000278963, B4GALT4-AS1, ERCC6L2, HRH1, MVP, VPS37C, TSNAXIP1, AC018635.2,
ENSG00000229273, APBA2, ENSG00000213987, ELAC1, SH2D3C, PGBD1, H2BC5, TMPO-AS1, ZNF101, TRBV8-1, AL445685.1, ENSG00000280734, FAM13C, FBXL16, CTBS, NIPAL3, WDR54, METTL23, STARD6, UBE2V1, ENSG00000235944, MARK1, LMNTD1, BRD1, ENSG00000231369
